# Charcot-Marie-Tooth Disease Type 6B

Organism: Rattus norvegicus
Source: Rat Genome Database disease ontology annotations
Evidence codes: ISO sequence orthology

Genes annotated directly (1):
- Slc25a46 (solute carrier family 25, member 46): ISO from OMIM; ISO from ClinVar PMID:17576681

Identifier: DOID:9008547
Synonyms: CMT6B; hereditary motor and sensory neuropathy type VIB; hereditary motor and sensory neuropathy type VIB, with optic atrophy; HMSN6B; HMSN VIB; NEUROPATHY, HEREDITARY MOTOR AND SENSORY, TYPE 6B
Parent terms: is a Charcot-Marie-Tooth disease type 6
